carnosine metabolic process
Macaca mulatta, Gene Ontology annotations

The chemical reactions and pathways involving the dipeptide beta-alanyl-L-histidine (carnosine).

Identifier: GO:0035498
Synonyms: carnosine metabolism
Parent terms: is a amino acid metabolic process; is a carboxylic acid metabolic process
Child terms with annotated genes: carnosine biosynthetic process (1)
Aspect: biological process
Evidence codes: IBA biological aspect of ancestor; IEA electronic annotation

Genes annotated directly (1):
- CARNMT1 (carnosine N-methyltransferase 1): involved in, IEA; IBA

Further genes annotated to more specific terms (1):
CARNS1
